GO term: L-lactate dehydrogenase (NAD+) activity
Species: Xenopus laevis
Database: Gene Ontology annotations
Description: Catalysis of the reaction: (S)-lactate + NAD+ = pyruvate + NADH + H+.
Identifier: GO:0004459
Parent terms: is a L-2-hydroxycarboxylate dehydrogenase (NAD+) activity; is a L-lactate dehydrogenase activity
Aspect: molecular function
Evidence codes: IEA electronic annotation

Genes annotated directly: enables, IEA (4):
- ldha.L (lactate dehydrogenase A L homeolog)
- ldhb.S (lactate dehydrogenase B S homeolog)
- ldha.S (lactate dehydrogenase A S homeolog)
- ldhb.L (lactate dehydrogenase B L homeolog)
